Organism: Homo sapiens
Source: miEAA, NPInter mature

microRNAs (16):
- hsa-miR-10b-3p
- hsa-miR-449b-3p
- hsa-miR-10a-3p
- hsa-miR-330-3p
- hsa-miR-331-3p
- hsa-miR-326
- hsa-miR-1224-3p
- hsa-miR-449a
- hsa-miR-133b
- hsa-miR-485-3p
- hsa-miR-6884-5p
- hsa-miR-4319
- hsa-miR-125b-5p
- hsa-miR-125a-3p
- hsa-miR-34c-5p
- hsa-miR-34a-3p

microRNA set: RP11-310P5.1
